Organism: Homo sapiens
Source: Probes & Drugs

Targets (8):
- CYP3A4 (cytochrome P450 family 3 subfamily A member 4): biochemical pActivity 5.1
- HIF1A (hypoxia inducible factor 1 subunit alpha): biochemical pActivity 4.7
- HPGD (15-hydroxyprostaglandin dehydrogenase): biochemical pActivity 5.1
- KRAS (KRas proto-oncogene, GTPase): biochemical pActivity 4.24
- LEF: biochemical pActivity 5.1
- RORC (RAR related orphan receptor C): biochemical pActivity 5.08
- TP53 (tumor protein p53): biochemical pActivity 4.8
- TSHR (thyroid stimulating hormone receptor): biochemical pActivity 5.0

Compound: ARDP0006
